Gene set: TG(16:1(9Z)/16:0/18:1(11Z))[iso6]
Species: Homo sapiens
Database: Harmonizome dataset HMDB Metabolites of Enzymes
Link: http://www.hmdb.ca/metabolites/HMDB10423
Set type: metabolite
Association: protein-metabolite associations by manual literature curation
Measurement: association by literature curation

Genes (26):
LIPG PNLIP PNLIPRP1 P4HB MOGAT1 PNPLA4 LIPE PLB1 LIPC CES1 CEL APOC2 PNLIPRP3 MOGAT2 LPL PLIN4 MOGAT3 MTTP PNLIPRP2 GPAT3 LIPF MGLL DGAT2 PNPLA2 PNPLA3
DGAT1
